negative regulation of protein localization to chromatin
Gallus gallus, Gene Ontology annotations

Any process that stops, prevents, or reduces the frequency, rate or extent of protein localization to chromatin.

Identifier: GO:0120186
Synonyms: negative regulation of protein localisation to chromatin
Parent terms: is a negative regulation of protein localization; is a regulation of protein localization to chromatin
Regulates: negatively regulates protein localization to chromatin
Aspect: biological process
Evidence codes: IEA electronic annotation

Genes annotated directly: involved in, IEA (4):
- JAK2 (Janus kinase 2)
- CDK2 (cyclin dependent kinase 2)
- CDK9 (cyclin dependent kinase 9)
- PIAS4 (protein inhibitor of activated STAT 4)
